Organism: Macaca mulatta
Source: Gene Ontology annotations
Aspect: molecular function
Evidence codes: IEA electronic annotation

Genes annotated directly (1):
- PARK7 (Parkinsonism associated deglycase): enables, IEA

GO term: tyrosine 3-monooxygenase activator activity
Binds to and increases the activity of tyrosine 3-monooxygenase (tyrosine hydroxylase).
Identifier: GO:0036470
Synonyms: TH activator activity; tyrosine hydroxylase activator activity
Parent terms: is a enzyme activator activity
